Organism: Caenorhabditis elegans
Source: WormBase anatomy annotations

Genes expressed here (8):
- ser-2 (G-protein coupled receptors family 1 profile domain-containing protein;Tyramine receptor Ser-2): WBPaper00024620
- ina-1 (Integrin alpha ina-1): WBPaper00050256
- Y18D10A.23 (Amino acid transporter transmembrane domain-containing protein): WBPaper00005281
- ceh-63 (Homeobox protein ceh-63): WBPaper00040555 | enriched, WBPaper00065841
- itr-1 (Inositol 1,4,5-trisphosphate receptor itr-1): WBPaper00003693 | enriched, WBPaper00065841
- aff-1 (Cell fusion protein aff-1): WBPaper00029363
- pes-8 (Patterned Expression Site): WBPaper00001752 | enriched, WBPaper00065841
- sca-1 (Calcium-transporting ATPase): WBPaper00004979

Genes expressed here: enriched, WBPaper00065841 (197):
acp-1, anp-1, B0416.11, C02F12.5, C04C11.1, C06A12.3, C08A9.10, C08F11.12, C09G9.8, C10A4.4, C10A4.9, C10B5.3, C10C5.3, C10C5.4, C10G8.4, C14A4.7, C15A11.4, C16B8.3, C17H12.11, C18B2.5, C18E9.9, C27A7.3, C30G7.4, C33G8.2, C36B1.6,
C41G11.1, C46C2.5, C48B4.8, C48E7.1, C51E3.6, C54F6.5, cest-4, chpf-1, clc-1, clc-15, clec-97, col-116, cpi-1, crb-3, D1086.10, D1086.18, D1086.19, D1086.7, D2007.1, D2096.13, D2096.5, dbd-10, dhs-21, E04F6.8, F07G6.10,
F08F1.4, F09E10.1, F10E9.12, F14F7.5, F14F7.7, F17E9.2, F17E9.3, F17H10.2, F22B5.6, F23F1.6, F25H5.8, F26E4.2, F27D9.12, F27D9.13, F27D9.7, F30A10.11, F30A10.13, F30A10.14, F31D5.1, F35E12.4, F35E12.6, F43D2.6, F43G6.4, F47B10.5, F47E1.4,
F49E12.8, F49H12.7, F53A9.6, F54F7.14, F54F7.3, F54F7.9, F55C10.5, F55D12.2, F56C9.8, F58D5.2, F59A6.12, fipr-29, flor-1, H01G02.1, H09G03.1, H29C22.1, ifa-4, ifb-1, K02B7.3, K04G2.9, K07A1.13, K07A1.6, K08D8.6, K09A9.8, K10C2.14,
K10C2.7, K10C2.8, K11D12.13, lim-6, lim-8, linc-19, linc-21, linc-41, lips-16, M02D8.2, mlc-7, mlck-1, mlp-1, mnm-2, nac-2, nas-5, nep-14, nep-4, nex-3, nhr-210, nhr-69, nhr-76, nlp-40, nspe-4, nssp-41,
pals-31, pals-34, pat-12, pept-2, pes-23, pgp-11, pin-2, R02D5.3, R11H6.4, rhy-1, scl-18, sox-2, spex-3, spin-1, srm-3, sth-1, stha-3, sto-1, swm-1, T08D10.3, T19E7.6, T25B2.2, T25D3.3, T28C12.6, ttr-15,
ttr-2, ttr-3, ttr-32, ttr-34, ttr-45, ttr-51, ttr-8, tyr-2, ugt-24, ugt-31, ugt-4, ugt-49, ule-1, ule-2, ule-4, ule-5, vab-23, W01A8.8, W02D9.2, W03G11.2, W05B10.3, xtr-1, Y106G6D.8, Y113G7B.14, Y116F11B.17,
Y25C1A.14, Y36E3A.2, Y37A1A.3, Y39H10B.2, Y45F10C.2, Y45F10C.4, Y51H7C.1, Y51H7C.13, Y57E12B.10, Y66A7A.7, Y71H2AM.12, Y79H2A.2, ZC412.10, ZC513.7, zig-9, ZK1290.10, ZK669.2, ZK795.6, ZK813.2, ZK813.3, ZK899.2, ZK930.2

Structure: ut2
uterine toroidal epithelial cell.
Identifier: WBbt:0006786
Parent terms: is a uterine toroidal epithelial cell
Child terms with annotated genes: ut2 anterior (1)
